Organism: Rattus norvegicus
Source: Gene Ontology annotations
Aspect: biological process
Evidence codes: IMP mutant phenotype; ISO sequence orthology; ISS sequence or structural similarity

Genes annotated directly (2):
- Poldip2 (DNA polymerase delta interacting protein 2): involved in, IMP PMID:30726115
- Wnk1 (WNK lysine deficient protein kinase 1): involved in, ISS; ISO

Further genes annotated to more specific terms (8):
Arf6, Ect2, Exoc7, Kif20b, Nme4, Nup62, Rab11a, Rab11fip3

GO term: positive regulation of mitotic cytokinesis
Any process that activates or increases the frequency, rate or extent of mitotic cytokinesis.
Identifier: GO:1903490
Synonyms: positive regulation of cytokinesis after mitosis; up regulation of cytokinesis after mitosis; up regulation of mitotic cytokinesis; up-regulation of cytokinesis after mitosis; up-regulation of mitotic cytokinesis; upregulation of cytokinesis after mitosis
Parent terms: is a positive regulation of cytokinesis; is a regulation of mitotic cytokinesis
Regulates: positively regulates mitotic cytokinesis
Child terms with annotated genes: positive regulation of mitotic cytokinetic process (8)
